ZNF512B (zinc finger protein 512B)
Homo sapiens, ChEA3 tissue library, prostate

Content: genes co-expressed with the factor in samples of this tissue

Co-expressed genes (300):
TAOK2, OGFR, RABL6, KLC2, TELO2, INTS1, SLC38A10, MTA1, FAAP100, SLC2A4RG, GPSM1, RNF40, SCAF1, CEP170B, PCNX3, PHRF1, DVL2, RAVER1, SBF1, SNAPC4, PRKCSH, GIT1, IRF2BP1, EDC4, ILF3,
ARHGDIA, AXIN1, LSM14B, PIP4K2B, CNTROB, NDOR1, HDAC10, CEP131, CTB-50L17.10, DVL3, BAP1, SACK1H, DHX34, ANAPC2, PFKL, LIME1, STRN4, GMEB2, UPF1, UBTF, CC2D1A, MEN1, LRRC45, TP53I13, RHOT2,
TRIM65, EVI5L, ARFGAP1, ZNF282, INPPL1, CSNK1G2, CHTF18, TRAF7, MAP2K7, AJM1, GNAS, DUS1L, OGFOD3, E4F1, EVPL, MYBBP1A, UCKL1, WIZ, PLCB3, WDR90, BCR, NELFB, TMEM94, GAA, CTBP1,
TBC1D9B, ABCA2, GRK2, ATXN7L3, ARHGAP33, FBXO41, PELP1, ADAM15, CDH24, GNA12, TCF3, GTPBP6, LLGL1, REXO1, CERS1, SKIC2, BAG6, TBC1D10B, ZNF768, UBE2O, SAMD1, NSMF, SPEF1, P4HB, MYPOP,
FAM171A2, IQCE, PTPRF, HCFC1, FOXK2, TRIM28, CASKIN2, RTEL1, DDX54, STK35, STK11, KDM5C, SETD1A, ZNF784, U2AF2, MAN1B1, USP19, CDC42BPG, BRAT1, CASKIN1, ANO8, AGPAT3, AKT1, MEX3D, ABCA3,
TNPO2, IRAK1, ZNF316, SAMD10, DNAJC5, ZNF787, RAB35, SCRIB, RALY, GNA11, PRRC2A, HGS, SRRT, PRR12, GMIP, LRP5, INPP5E, PIGQ, ANKRD52, CCHCR1, PLEKHH3, CFAP119, USP22, TMEM259, PLCG1,
NELFA, FBXL19, TYK2, POFUT2, PPP6R1, EPHB4, GTPBP3, PRRC2B, CDR2L, PLXNA1, SSBP4, ZNF598, FBF1, EHMT2, TUBGCP2, POLRMT, CAD, RAPGEF1, TOP3B, MGAT4B, CACTIN, GANAB, LRWD1, CALM3, KIF1C,
PPP1R26, FZR1, CAMSAP3, FZD2, CDAN1, CLUH, LIMK1, RFNG, PKP3, POLE, LLGL2, DIDO1, FHOD1, MXD4, ZNF335, KHSRP, CSNK1D, CAPN15, GDI1, USP20, NPEPL1, POLD1, MIGA2, BSG, BRF1,
RBM10, EPS8L2, PPP5C, PTBP1, PIK3R2, RNF31, VARS2, FBXL16, SNX8, PNPLA6, SIRT7, SCRN2, ABHD16B, NLGN2, WDR24, POLG, PPP2R3B, GLI4, MAP3K10, CIZ1, MAD1L1, TAF4, DOT1L, MAP1S, RP11-71B7.1,
GPS1, TTYH3, DHX30, SLC4A2, ZNF865, ZGPAT, STARD3, ULK1, TSSK6, AP2A1, SLC10A3, CDC42BPB, TMEM250, TAF6, MED24, CTSZ, FKBP8, HNRNPUL2-BSCL2, ZNF777, TAB1, MAP3K11, DBN1, ATG2A, MEGF8, LETM1,
NCKIPSD, DAG1, HSFX1, CHLSN, SENP3, TRPC4AP, LZTR1, MAP2K2, LMF2, ATP13A1, ZMYND19, DUS3L, TBCD, RPTOR, ZNF668, BTBD2, SF3A2, EXOC3, LMNB2, VAV2, PRPF8, SREBF2, DYNC2I2, DDX11, GIGYF1,
CCAR2, GBF1, DHX16, NSD2, HIP1R, CD2BP2, USF2, RPS6KA4, ZNF837, MLLT1, RBM15B, DNM2, PACS2, RAB11B, DAZAP1, PLXNB3, KMT5C, KLF16, TEPSIN, CHERP, TBL3, CTXN1, PPP1R37, SUPT5H, SSH3
